protruding vulva WBPhenotype:0000697
Caenorhabditis elegans, WormEnrichr library RNAi Phenotypes WormBase 2018

Set type: genes associated with a phenotype

Genes (762):
aakg-5, abce-1, abcf-1, abi-1, acn-1, aco-2, act-1, act-2, act-3, act-4, act-5, adsl-1, adss-1, aex-6, air-2, alg-1, algn-8, ant-1.3, apc-17, apc-2, arch-1, ard-1, arf-1, arf-5, ash-2,
aspm-1, atp-5, B0001.7, B0207.6, baf-1, bar-1, bcas-2, bec-1, ben-1, bicd-1, bir-1, blmp-1, bop-1, bub-1, bud-13, bud-31, bus-8, bus-8A, byn-1, C03A7.2, C03D6.1, C06A5.3, C06E4.6, C08F8.2, C09F5.1,
C15C6.3, C15H7.4, C16A3.6, C18A3.3, C23H3.5, C26B9.3, C26D10.7, C36E8.4, C43E11.9, C46A5.4, C46H11.6, C48B6.2, C53H9.2, cacn-1, cam-1, cap-2, capg-1, capg-2, cash-1, cbp-2, cbp-3, ccf-1, ccnk-1, cct-1, cct-2,
cct-5, cct-6, cct-7, cct-8, cdc-37, cdc-42, cdc-6, cdk-1, cdk-12, cdk-4, cdl-1, cdt-1, cdt-2, cec-2, cec-7, ced-10, ceh-86, ceh-91, ceh-92, cfim-1, cgh-1, chd-3, chp-1, chtl-1, cir-1,
cki-1, cle-1, clec-1, clec-171, clpf-1, clpp-1, clsp-1, cogc-1, cogc-2, cogc-3, cogc-4, col-14, col-48, cox-6C, cpar-1, cpsf-2, crn-1, csn-1, csn-4, csn-5, csnk-1, ctf-4, ctf-8, cul-4, cya-1,
cyb-3, cyc-1, cye-1, cyh-1, cyk-1, cyk-4, D1069.3, D2045.9, dao-5, dcaf-1, dcaf-13, dcn-1, dcp-66, dcr-1, ddb-1, ddx-10, ddx-15, ddx-23, ddx-46, dhhc-8, dig-1, dlc-1, dli-1, dmd-5, dnj-13,
dnsn-1, dpl-1, dpy-17, dpy-22, dsb-3, dscc-1, dsh-2, dut-1, E02D9.1, E02H1.1, E04F6.4, eas-1, eat-20, ebax-1, ect-2, eef-2, eff-1, egl-13, egl-15, egl-18, egl-19, egl-30, egl-43, ego-2, eif-2alpha,
eif-2Bdelta, eif-2Bepsilon, eif-2beta, eif-3.D, eif-3.E, eif-3.F, eif-3.G, eif-4A3, ekl-4, ekl-6, elb-1, elk-2, emb-27, emb-30, end-1, enol-1, ent-1, ent-2, epi-1, erp-44.1, evl-14, evl-20, F01G4.6, F07E5.5, F10E9.5,
F19B6.1, F25H2.4, F25H8.2, F27C1.3, F27C1.4, F29A7.6, F31C3.6, F31F4.1, F32D1.3, F33D11.10, F37A4.6, F37B12.1, F45G2.8, F52C6.13, F53F4.11, F54C9.9, F55F8.2, F56B3.4, F56F11.4, F57B10.8, F57B9.8, fbf-2, fbxb-41, fkh-6, fnta-1,
fos-1, fzy-1, gei-17, gei-4, gen-1, gex-2, gex-3, gfi-2, gfrl-1, gfrp-1, gip-2, glb-4, gld-2, gld-4, glel-1, goa-1, gogo-1, gon-1, gon-14, gon-2, gop-2, grdn-1, gsa-1, gsto-1, gtf-2F1,
gtf-2H4, gtnt-39, guk-1, H20J04.4, H32C10.1, ham-3, hbl-1, hcp-3, hcp-6, hda-1, hel-1, him-1, him-4, hinf-1, his-1, his-18, his-28, his-38, his-46, his-48, his-5, his-50, his-56, his-58, his-60,
his-61, his-62, his-65, his-66, his-72, hlh-2, hlh-28, hlh-29, hlh-4, hmg-1.2, hmg-4, hrpa-1, hrpr-1, hsf-1, hsp-110, hsp-90, hsr-9, htz-1, icd-1, icd-2, idha-1, idhg-1, ifb-1, iff-2, ify-1,
ina-1, ins-17, ints-1, ints-4, ints-5, inx-12, inx-13, isw-1, isy-1, K03B4.1, K04C2.2, K07F5.14, K09E4.1, K09H9.7, K10G9.2, K12C11.6, K12H4.3, K12H4.5, kbp-1, kbp-3, kbp-4, kdin-1, kin-10, kin-19, kin-3,
kle-2, klp-19, knl-1, knl-3, lag-1, larp-1, ldb-1, leo-1, let-355, let-381, let-413, let-418, let-49, let-526, let-60, let-70, let-754, let-765, lev-11, lin-1, lin-12, lin-13, lin-14, lin-23, lin-29,
lin-31, lin-40, lin-42, lin-53, lin-54, lin-66, lin-9, lipt-1, lit-1, lmn-1, lpd-7, lsy-12, lsy-2, M03F4.6, mac-1, mat-1, mat-3, mcd-1, mcm-2, mcm-3, mcm-6, mcm-7, mdf-1, mdf-2, mdt-10,
mdt-17, mdt-19, mdt-22, mdt-28, mdt-6, mdt-9, mec-7, mek-2, mep-1, met-2, mfap-1, mgrn-1, mig-15, mig-22, mig-6, mlt-2, moa-2, moc-3, mog-4, mog-7, mpk-1, mrg-1, mrpl-23, mrpl-32, mrpl-37,
mrpl-50, mrps-18B, mrps-30, mrps-9, mtr-4, myrf-1, nap-1, nath-10, ncbp-1, ncbp-2, ndc-80, ndk-1, ndub-3, ndub-7, nduf-7, ned-8, nekl-3, nemp-1, nep-16, nfyc-1, ngp-1, nhr-67, nmy-2, nobh-1, nol-16,
nol-56, nol-58, nop-1, npp-11, npp-13, npp-2, npp-4, npp-8, npp-9, npr-3, npr-34, nprt-1, nst-1, ntl-2.1, ntl-3, nud-1, nuo-6, nxt-1, oac-46, orc-1, orc-2, orc-3, orc-4, orc-5, osm-11,
osm-7, pab-1, pad-1, pafo-1, pap-1, par-1, par-2, par-3, pas-3, pash-1, pax-3, pbrm-1, pcyt-2.1, pdcd-2, peb-1, penr-1, pfd-1, pfd-3, pfd-5, pfd-6, pha-1, pha-4, phkg-1, pigu-1, pigv-1,
pitr-1, pkc-3, plk-1, pmk-2, pnk-4, pno-1, pold-2, pole-1, pole-2, pop-1, popl-4, ppfr-4, pqn-80, pri-1, pri-2, pro-1, prp-19, prp-21, prp-31, prp-4, prp-8, prp-9, prpf-4, pry-1, psf-1,
psf-2, psf-3, R02F2.7, R05D3.8, R144.11, R53.4, rab-10, rack-1, rae-1, ran-3, rba-1, rbd-1, rbm-22, rbm-28, rbm-34, rbm-39, rbx-1, ref-2, repo-1, rfc-3, rfp-1, rhgf-3, riok-1, rnp-4, rnp-6,
rnp-7, rnr-1, rnr-2, rpa-2, rpap-2, rpb-11, rpb-12, rpb-5, rpb-8, rpc-1, rpc-25, rpl-11.1, rpl-11.2, rpl-23A.1, rpl-23A.2, rpl-31, rpl-36A, rpl-37.2, rpl-38, rpl-5, rpl-7A, rpoa-2, rpoa-49, rps-23, rps-3A,
rpsa-1, rsa-1, rsa-2, rsl-24D1, rsp-2, rsp-3, rsp-5, rsp-6, rsp-8, rsr-2, rtfo-1, ruvb-1, ruvb-2, sacy-1, sams-3, sams-4, sams-5, san-1, sap-49, sas-6, sbp-1, scav-3, scc-1, scc-3, sco-1,
sdc-2, sds-22, sdz-30, sec-10, sec-8, sel-8, sel-9, sem-5, sep-1, ser-3, set-23, sex-1, sfa-1, sft-4, sftb-1, sftb-2, sig-7, skp-1, skr-1, skr-17, skr-18, skr-2, sld-2, smc-3, smc-4,
smg-1, smg-2, smk-1, smo-1, smp-1, smz-1, smz-2, sna-2, sna-3, snfc-5, snpc-1.1, snpc-3.4, snpc-4, snu-66, sop-2, sor-1, sox-2, spd-1, spe-26, spk-1, spt-5, sptf-3, sqst-5, src-2, sre-56,
srpa-68, srw-33, srxa-10, ssl-1, stip-1, swd-2.2, swsn-1, swsn-2.2, swsn-3, swsn-4, swsn-6, swsn-7, syf-2, sys-1, syx-5, T01H3.2, T06E6.1, T08B2.11, T21B10.3, T23D8.3, T24H7.8, T26A8.4, T26G10.1, T28D6.5, T28D6.6,
taf-1, taf-12, tag-267, tat-4, tat-5, tbb-1, tbb-2, tbb-4, tbcd-1, tbg-1, tcer-1, tcl-2, teg-4, tftc-3, timm-17B.1, timm-23, tin-10, tin-9.1, tln-1, tni-3, top-1, tpst-1, tpxl-1, tra-1, tra-2,
trd-1, trm-61A, trr-1, ttc-4, txdc-9, uaf-1, uaf-2, uba-2, ubc-12, ubc-9, ula-1, unc-105, unc-15, unc-32, unc-37, unc-59, unc-61, unc-62, unc-73, uri-1, usp-39, usp-48, usp-5, utp-14, utx-1,
vab-10, vab-19, vab-23, vbh-1, vgln-1, vha-3, vha-5, vps-28, vps-37, vrk-1, W02H5.2, W05F2.3, W05F2.4, W09C5.1, wbp-4, wdr-12, wdr-62, wrn-1, wve-1, xpd-1, xpo-2, Y111B2A.1, Y111B2A.12, Y23H5B.5, Y38E10A.3,
Y41D4B.11, Y41D4B.4, Y44F5A.1, Y47G6A.30, Y47G6A.9, Y48G1C.8, Y48G8AL.15, Y49E10.21, Y51H7BR.8, Y51H7C.9, Y54E10BL.1, Y56A3A.6, Y57A10A.27, Y62E10A.23, Y65B4BL.6, Y69H2.3, Y71F9B.6, Y73B3A.18, Y73E7A.8, Y75B8A.7, Y77E11A.7, Y87G2A.1, Y92H12A.5, Y92H12BL.1, Y95D11A.1,
yap-1, zfh-2, zfp-1, ZK1127.5, ZK1128.3, ZK1248.11, ZK262.8, ZK632.2, ZK686.1, ZK686.3, zyg-11, zyg-9
